Gene list: GOCC_CYTOPLASMIC_SIDE_OF_MEMBRANE
Species: Mus musculus
Database: MSigDB 2026.2.Mm, GO cellular component
Description: cytoplasmic side of membrane
Exact source: GO:0098562

Members (263):
Ptpn1, Gnaz, Borcs5, Nphs2, Atp2c2, Vapa, Baiap2, Sqle, Esyt3, Pkd2, Dsg1a, Rpl27, Cfb, Cdk16, Jak1, Slc4a1, Fkbp1a, Gng13, Rgs1, Traf2, Cd2, Efcab7, Pgm5, Epm2aip1, Ap2s1,
Rgs5, Gnb5, Gnat1, Ptprc, Sptssa, Ryr1, Cyld, Kxd1, Gng5c, Rab21, Gng7, Gna11, Traf3, Plpp6, Rasa3, Gng12, Gnai2, Sptlc1, Gfap, Ntsr1, Gpr88, Litafd, Kcnab1, Loricrin, Sppl2c,
Alg5, Jak3, Alg14, Dtna, Stx1a, Degs1, Rgs18, Stac3, Akap5, Gnao1, Sppl3, Plcd1, Otulinl, Gng8, Rnf31, Farp1, Npc1, Stac2, Ikbkb, Esyt2, Rab5a, Samd12, Hk2, Rgs20, Aspscr1,
Rps28, Osbpl2, Atp2b1, Fgfr3, Gng14, Gng3, Ap4b1, Myo1f, Gna14, Gna12, Myh9, Pitpnm2, Cfp, Chmp4b, Iqgap1, Gnai3, Cdip1, Jak2, Myh10, Ptpn4, Gnaq, Traf5, Tgm3, Ncf1, Plcd4,
Rgs4, Gnb2, Sppl2a, Rps29, Shroom4, Syt6, Rgs8, Vamp4, Rgs2, Plcb3, Alg2, Epn3, Gnas, Ank1, Lrrk2, Kcnip1, Gna15, Hk1, Hkdc1, Ptpn22, Hmgcr, Plcd3, Rgs16, Cers2, Tirap,
Lyn, Alg1, Chuk, Ryr2, Ap2b1, Drd4, Cabp1, Pi4kb, Socs3, Snap23, Nlrp10, Plekha4, Arf1, Msn, Snapin, Kcnab2, Fer, Gnb1, Hck, Qtrt1, Snx18, Bloc1s2, Dnaja3, Ldlrap1, Mcf2l,
Rps26, Grk2, Gem, Gng10, Gng2, Gck, Gnat2, Micall1, Kdsr, Gng11, Map2k2, C3, Atp2a2, Cyth1, Hk3, Bloc1s1, Cers4, Dsg1c, Degs1l, Gnal, Gng5, Fes, Becn1, Syap1, Gm2a,
Mien1, Ajap1, Kit, Alox15, Pkp4, Ppp1r9b, Ap2a1, Cdh1, Epb41, Rgs13, Stac, Qtrt2, H13, Ptp4a1, Ap2a2, Rgs17, Dsg1b, Ptpn7, Sppl2b, Cgas, Ptpn3, Stard3, Fermt2, S100a6, Borcs6,
Traf6, Stx1b, G6pdx, Sptlc2, Litaf, Epm2a, Cers1, Chmp4c, Chmp7, Hid1, Ap2m1, Acp1, Cerk, Prmt8, Rasgrp4, Kat2a, Jup, Ank2, Gnat3, Th, Cnr2, Myzap, Spta1, Myd88, Samd10,
Gnrh1, Borcs7, Cers5, Cnp, C2cd2l, Dlg1, Rasal3, Snx5, Gnb3, Racgap1, Iqce, Kras, Lss, Gnai1, Diablo, Stx4a, Gna13, Mapt, Gnb4, Pten, Borcs8, Gngt1, Birc2, Itpr3, Gm6993,
Fdft1, Rhoa, Alg13, Gng4, Rgs21, Cisd1, G6pd2, Ppp3ca, Rgs19, Dst, Gngt2, Htra2, Gphn
